microRNA set: RP11-11N9.4
Species: Homo sapiens
Database: miEAA, NPInter mature

microRNAs (1):
- hsa-miR-106a-3p
